intellectual developmental disorder, autosomal recessive 71
Homo sapiens, GenCC gene-disease validity submissions

Identifier: MONDO:0032789

Genes (1):
- ALKBH8 (alkB homolog 8, tRNA methyltransferase): limited (autosomal recessive, Ambry Genetics); strong (autosomal recessive, Labcorp Genetics (formerly Invitae)) PMID:29391579 PMID:31079898; definitive (autosomal recessive, G2P) PMID:31079898 PMID:33544954; strong (autosomal recessive, PanelApp Australia) PMID:31079898
